Compound: MONOAMINE OXIDASE INHIBITOR
Species: Homo sapiens
Database: DGIdb

Targets (29):
- ABCB1 (ATP binding cassette subfamily B member 1): PharmGKB
- ADGRL3 (adhesion G protein-coupled receptor L3): PharmGKB
- AKT1 (AKT serine/threonine kinase 1): PharmGKB
- BDNF (brain derived neurotrophic factor): NCI, PharmGKB
- CACNG2 (calcium voltage-gated channel auxiliary subunit gamma 2): PharmGKB
- CES1 (carboxylesterase 1): PharmGKB
- COMT (catechol-O-methyltransferase): PharmGKB
- CRHR1 (corticotropin releasing hormone receptor 1): PharmGKB
- CYP1A2 (cytochrome P450 family 1 subfamily A member 2): PharmGKB
- CYP2B6 (cytochrome P450 family 2 subfamily B member 6): PharmGKB
- CYP2C19 (cytochrome P450 family 2 subfamily C member 19): PharmGKB
- CYP2C9 (cytochrome P450 family 2 subfamily C member 9): PharmGKB
- CYP2D6 (cytochrome P450 family 2 subfamily D member 6 (gene/pseudogene)): PharmGKB
- CYP3A4 (cytochrome P450 family 3 subfamily A member 4): NCI, PharmGKB
- DDIT4 (DNA damage inducible transcript 4): PharmGKB
- DRD3 (dopamine receptor D3): PharmGKB
- EPHX1 (epoxide hydrolase 1): PharmGKB
- FCHSD1 (FCH and double SH3 domains 1): PharmGKB
- GRIK2 (glutamate ionotropic receptor kainate type subunit 2): PharmGKB
- GRIK4 (glutamate ionotropic receptor kainate type subunit 4): PharmGKB
- HLA-A (major histocompatibility complex, class I, A): PharmGKB
- HTR1A (5-hydroxytryptamine receptor 1A): PharmGKB
- HTR2A (5-hydroxytryptamine receptor 2A): PharmGKB
- NEFM (neurofilament medium chain): PharmGKB
- OPRM1 (opioid receptor mu 1): PharmGKB
- PRL (prolactin): NCI
- RGS4 (regulator of G protein signaling 4): PharmGKB
- RPTOR (regulatory associated protein of MTOR complex 1): PharmGKB
- SLC6A4 (solute carrier family 6 member 4): PharmGKB
